Organism: Homo sapiens
Source: Enrichr library DisGeNET
Set type: genes associated with a disease
Resource: https://www.disgenet.org

Genes (97):
ARHGEF2, CD1C, NCAM1, HLA-DQB1, CXCL11, GCHFR, TPPP, ABCB6, STAT1, IL17A, PIK3CG, TLR6, IRF9, ARMH1, UPK3B, CD209, IL12RB1, HSPE1, KRT20, MAPK1, IL12B, PSMD7, NOS2, PRKN, RORC,
SPP1, TYK2, CAMKK2, NFKB1, TLR9, IRF8, P2RX4, NOD2, VTRNA2-1, IFNGR1, RPSA, TLR2, ISG15, DRAM1, EBI3, ATG16L1, FN1, TNF, EBNA1BP2, CTSG, IL6, PIK3CA, CAMP, CDK5R1, PIK3CB,
PIK3CD, CASP3, FCN2, CDCA5, ANXA1, IFNA1, RABEPK, MMP9, IKBKG, IFNG, STAT3, ELANE, TGFB1, HSPD1, CYBB, IL12A, TBK1, TLR1, BATF2, TMED2, IL23R, AP4E1, IFNB1, MIR29A, IFNGR2,
NRSN1, ANXA2, PPBP, LGALS3, HLA-DRB1, MS4A1, PTEN, SLC11A1, TP63, MYD88, IL10, LTA4H, IL9, LANCL1, CD9, IFNA13, NT5C3A, CHP1, MNAT1, MIR132, MIRLET7E, GATA2

Gene list: Mycobacterium Infections
